Penicillium chrysogenum: curated Gene Ontology annotations
Source: UniProt-GOA
Evidence codes: EXP inferred from experiment; IDA direct assay; IMP mutant phenotype; ISS sequence or structural similarity; TAS traceable author statement

ATP hydrolysis activity (molecular function, GO:0016887)
- ACT (Actin, gamma): enables, ISS
- pex6 (Peroxisomal ATPase PEX6): enables, ISS

L-aminoadipate-semialdehyde dehydrogenase [NAD(P)+] activity (molecular function, GO:0004043)
- lys2 (L-2-aminoadipate reductase large subunit): enables, ISS

N-(5-amino-5-carboxypentanoyl)-L-cysteinyl-D-valine synthase activity (molecular function, GO:0050564)
- acvA (N-(5-amino-5-carboxypentanoyl)-L-cysteinyl-D-valine synthase): enables, IDA (part of penicillin biosynthetic process; has input L-cysteine; has input L-valine zwitterion; has input L-2-aminoadipate(1-); has output N-[(5S)-5-ammonio-5-carboxylatopentanoyl]-L-cysteinyl-D-valinate) PMID:9355751; enables, IDA PMID:9266851; enables, EXP PMID:19686863

beta-D-glucose oxidase activity (molecular function, GO:0046562)
- GOD (Glucose oxidase): enables, EXP PMID:23352906; enables, EXP PMID:23775209; enables, EXP PMID:3116021

geranylgeranyl diphosphate synthase activity (molecular function, GO:0004311)
- PcCS (Cyclopiane-type diterpene synthase): enables, EXP PMID:30179018

isopenicillin-N N-acyltransferase activity (molecular function, GO:0050640)
- aatA (Isopenicillin-N N-acyltransferase): enables, EXP PMID:2110531; enables, EXP PMID:1368505; enables, IDA PMID:2120195
- penDE (Isopenicillin-N N-acyltransferase): enables, IMP PMID:1900348

isopenicillin-N synthase activity (molecular function, GO:0016216)
- ipnA (Isopenicillin N synthase): enables, EXP PMID:1369045; enables, EXP PMID:1588566; enables, IDA PMID:1368505

phenylacetate-CoA ligase activity (molecular function, GO:0047475)
- phlC (Phenylacetyl-CoA ligase): enables, IMP PMID:21625874

phosphoglycerate kinase activity (molecular function, GO:0004618)
- PGKA (Phosphoglycerate kinase): enables, ISS

serine-type endopeptidase activity (molecular function, GO:0004252)
- EN45_078720 (Subtilisin-like serine protease EN45_078720): enables, ISS

superoxide dismutase activity (molecular function, GO:0004784)
- SOD (Superoxide dismutase [Mn], mitochondrial): enables, ISS

cytoplasm (cellular component, GO:0005737)
- PGKA: located in, ISS
- GOD: located in, ISS

cytosol (cellular component, GO:0005829)
- ipnA: is active in, IDA PMID:1899377
- acvA: is active in, IDA PMID:12223189
- Q12657 (Adenylyl-sulfate kinase): located in, TAS

extracellular region (cellular component, GO:0005576)
- EN45_076310 (Subtilisin-like serine protease EN45_076310): located in, ISS
- GOD: located in, EXP PMID:23352906
- pafB (Antifungal protein B): located in, EXP PMID:29379111; located in, IDA PMID:19914321

host cell cytoplasm (cellular component, GO:0030430)
- pafB: located in, EXP PMID:29379111

mitochondrial matrix (cellular component, GO:0005759)
- SOD: located in, ISS

mitochondrion (cellular component, GO:0005739)
- PGKA: located in, ISS

peroxisomal matrix (cellular component, GO:0005782)
- aatA: is active in, IDA PMID:18439860

peroxisomal membrane (cellular component, GO:0005778)
- PEX33 (Peroxisomal membrane protein PEX33): located in, IDA PMID:20597979
- pex6: located in, ISS

vacuolar membrane (cellular component, GO:0005774)
- acvA: is active in, IDA PMID:8416970; located in, EXP PMID:1899377

defense response to fungus (biological process, GO:0050832)
- pafB: involved in, IDA PMID:19914321

penicillin biosynthetic process (biological process, GO:0042318)
- aatA: involved in, IDA PMID:2120195; acts upstream of or within, IDA PMID:1368505
- ipnA: acts upstream of or within, IDA PMID:1368505
- acvA: involved in, IDA PMID:9355751; acts upstream of or within, IDA PMID:1368505

protein import into peroxisome matrix (biological process, GO:0016558)
- PEX33: involved in, IMP PMID:20597979

proteolysis (biological process, GO:0006508)
- EN45_078720: involved in, ISS
